# increased level of pheromone response gene mRNA during vegetative growth

Organism: Schizosaccharomyces pombe
Source: PomBase single-locus phenotype annotations

A cell phenotype observed in the vegetative growth phase of the life cycle in which the amount of one or more pheromone response mRNAs measured in a cell is higher than normal (i.e. higher than observed in wild-type cells). Pheromone response genes are normally transcribed in response to a pheromone stimulus.

Genes whose perturbation gives this phenotype (1):
- gaf1 (DNA-binding transcription factor, nutrient sensing, zf-GATA-type Gaf1): gaf1delta (deletion, transcript expression level) PMID:22900017

Identifier: FYPO:0006154
Synonyms: increased level of pheromone response gene RNA during vegetative growth; increased level of pheromone response gene transcripts during vegetative growth
Parent terms: is a increased RNA level during vegetative growth
